Gene set: KOPN8
Species: Homo sapiens
Database: Harmonizome dataset CCLE Cell Line Gene Mutation Profiles
Description: cell line derived from haematopoietic_and_lymphoid_tissue (Cancer Cell Line Encyclopedia)
Set type: cell line
Association: gene-cell line associations by mutation of gene in cell line
Measurement: gene mutation by hybrid capture sequencing

Genes (88):
GUCY2C PIK3C2G NR1H2 TPH1 CLTCL1 TSC2 DGKB PRKDC FANCD2 PALB2 FMN2 HNF1A RASGRF1 NPRL2 PIK3C2A WAS P2RX7 EIF2B5 MYLK ETV1 ADAM28 NR3C1 ROBO1 TP63 MAST4
MAP3K14 AAK1 FLNA CREB3L2 PAX5 NEK3 RELA STAT5A TP53 PDIK1L DNAH8 CSMD3 ROCK2 TEC LCK HSP90B1 EGF OR4E2 ADAMTS2 KRAS CEP43 TFDP1 ROBO2 RECQL4 KLK7
PAX3 NOTCH4 DGKG ROR2 OBSCN DLL1 ILK MTMR11 FLI1 ITPR2 PAXIP1 TTN ATIC NTRK2 DSTYK AKAP12 PDE4DIP FZD1 PAK1 NUP214 AKAP9 STARD3 EPHA5 SLK NCAM1
MDM4 EIF3H RPS6KL1 STK31 BTK LATS2 MAP2K1 ATR GRIA3 NPR1 MAML3 VEGFC MAF
